Organism: Homo sapiens
Source: Human Phenotype Ontology gene annotations

Genes with this phenotype in their diseases (1):
- NF1 (neurofibromin 1): 17q11 microdeletion syndrome (ORPHA:97685, occasional)

Phenotype: Brainstem glioma
A glioma affecting the brainstem.
Identifier: HP:0010796
Parent terms: is a Glioma
